# West syndrome

Organism: Homo sapiens
Source: Enrichr library Rare Diseases GeneRIF ARCHS4 Predictions
Set type: genes associated with a disease
Resource: https://www.ncbi.nlm.nih.gov/gene/about-generif

Genes (200):
THRA FAM168A PPP2R5B PHLDB1 PRKCE CAMK2A NRGN MAPK8IP3 LGI3 TMEM151B CASKIN1 ATP9A RAB3A ADGRB2 MAPK8IP2 SYN1 KCNH3 TMOD2 CPLX2 AK5 TUBB4A OLFM1 PITPNM3 EPB41L3 PACSIN1
YWHAH RAB6B TOLLIP KCNJ9 CAMTA2 DNAJB2 LRP1 NAPB TPPP MAPK8IP1 RASGRF1 GABRD CALM3 MEGF8 CLIP2 SNAP25 SLC22A17 HPCA KLC2 AGAP3 ACAP3 CPLX1 BRSK1 KCNJ4 NFASC
CEND1 SLC17A7 NCDN DNM1 CHD5 BCL2L2 SEPTIN5 CPNE6 B3GAT1 NCS1 ABCA2 SCN2B KCNC3 SPRYD3 SLC8A2 LMTK3 APBA1 NGEF CAMKK2 PPP3R1 STXBP1 APLP1 NDRG2 NYAP1 NDRG4
GRIN1 PPP2R2C ASPNAT RP5-1187M17.10 MTURN CADM3 SCAMP5 UNC5A MAPRE3 MYO5A NPTXR SPTAN1 SLC6A7 NRXN2 IQSEC1 SLC1A2 MAP1A ATP2B2 EPB41L1 CDK5R2 SIRPA CABP1 RPH3A FBXL16 FAM131B
SCN1B TEF KCNC1 ADORA1 DIRAS2 PRKAR1B CALM1 PIP5K1C PLEKHM2 PDZD4 SNPH YWHAG SYP ADCY1 RIMS3 RUSC2 ATP6V0A1 SLC6A1 PHF24 KCNS1 SNCB GNAO1 ARHGEF11 SNAP91 PCDHGC5
KIF5A SYN2 KCNT1 SLC12A5 CTIF FAM163B CLIP3 GRIN2A SULT4A1 GABBR1 RAPGEF4 IQSEC3 GDI1 CAMK2N1 STX1B RUNDC3A HPCAL4 DIRAS1 SV2B PSD FAIM2 ATP2B3 CAMK2B SPOCK1 ATN1
CHN1 ARHGEF10L KIF1A JPH3 DOCK3 BSN TOM1L2 CDC42BPB DLGAP1 PNMA8B PPFIA4 PKD1 SYT7 AGAP2 VSNL1 HCN2 ARHGEF25 PI4KA WBP2 TMEM59L MCF2L LYNX1 SLC6A17 CLSTN3 MTSS2
PHYHIP ADAM11 DNAJC6 LONRF2 KCNA2 ZNF365 CA11 ATP1A3 DCTN1 KCNA1 CHRM1 CNTNAP1 GAS7 KIAA0513 MAP3K10 SYT1 UNC13A ABR VAMP2 IDS SPTBN4 KIF3C DLG4 SYNGR1 STX1A
